TCTE1 (Homo sapiens): relations recorded in curated interaction databases

TCTE1 interacts with AAK1 (IntAct) [PMID 26638075]; ADD1 (IntAct) [PMID 26638075]; ADD3 (IntAct) [PMID 26638075]; ARFGAP3 (IntAct) [PMID 26638075]; ARFIP1 (IntAct) [PMID 26638075]; ARGLU1 (IntAct) [PMID 26638075]; ARHGAP21 (IntAct) [PMID 26638075]; BLM (IntAct) [PMID 26638075]; CACTIN (IntAct) [PMID 26638075]; CCP110 (IntAct) [PMID 26638075]; CDC25C (IntAct) [PMID 26638075]; CDCA2 (IntAct) [PMID 26638075]; CHD8 (IntAct) [PMID 26638075]; CIZ1 (IntAct) [PMID 26638075]; CKAP2 (IntAct) [PMID 26638075]; CPVL (IntAct) [PMID 26638075]; CTTNBP2NL (IntAct) [PMID 26638075]; CUL4B (IntAct) [PMID 26638075]; DCTN1 (IntAct) [PMID 26638075]; DNAJB6 (IntAct) [PMID 26638075]; DST (IntAct) [PMID 26638075]; DVL2 (IntAct) [PMID 26638075]; DYNC1H1 (IntAct) [PMID 26638075]; DYNC1I2 (IntAct) [PMID 26638075]; DYNC1LI1 (IntAct) [PMID 26638075].
TCTE1 interacts with DYNC1LI2 (IntAct) [PMID 26638075]; DYNC2I1 (IntAct) [PMID 26638075]; DYNC2I2 (IntAct) [PMID 26638075]; DYNLRB1 (IntAct) [PMID 26638075]; DYNLT2B (IntAct) [PMID 26638075]; ELF2 (IntAct) [PMID 26638075]; EMSY (IntAct) [PMID 26638075]; ESS2 (IntAct) [PMID 26638075]; ETFA (IntAct) [PMID 26638075]; ETFB (IntAct) [PMID 26638075]; EXOC4 (IntAct) [PMID 26638075]; GAB1 (IntAct) [PMID 26638075]; HCFC1 (IntAct) [PMID 26638075]; HECTD1 (IntAct) [PMID 26638075]; IBTK (IntAct) [PMID 26638075]; IQSEC1 (IntAct) [PMID 26638075]; KDM1A (IntAct) [PMID 26638075]; KIAA0586 (IntAct) [PMID 26638075]; KIAA1671 (IntAct) [PMID 26638075]; KLF12 (IntAct) [PMID 26638075]; KMT2A (IntAct) [PMID 26638075]; KNL1 (IntAct) [PMID 26638075]; LIN54 (IntAct) [PMID 26638075]; LRIF1 (IntAct) [PMID 26638075]; LUZP1 (IntAct) [PMID 26638075].
TCTE1 interacts with MAP7D3 (IntAct) [PMID 26638075]; MASTL (IntAct) [PMID 26638075]; MIS18A (IntAct) [PMID 26638075]; MOCS2 (IntAct) [PMID 26638075]; MTUS1 (IntAct) [PMID 26638075]; NCAPH (IntAct) [PMID 26638075]; NDEL1 (IntAct) [PMID 26638075]; NFRKB (IntAct) [PMID 26638075]; NR3C1 (IntAct) [PMID 26638075]; NRBP1 (IntAct) [PMID 26638075]; NUFIP2 (IntAct) [PMID 26638075]; NUP50 (IntAct) [PMID 26638075]; OGT (IntAct) [PMID 26638075]; PLEKHA5 (IntAct) [PMID 26638075]; PMS1 (IntAct) [PMID 26638075]; PPP4C (IntAct) [PMID 26638075]; RAB11FIP1 (IntAct) [PMID 26638075]; RAPGEF6 (IntAct) [PMID 26638075]; SAP130 (IntAct) [PMID 26638075]; SPEN (IntAct) [PMID 26638075]; SYNRG (IntAct) [PMID 26638075]; TASOR (IntAct) [PMID 26638075]; TCTN3 (IntAct) [PMID 26638075]; TEX2 (IntAct) [PMID 26638075]; TP53BP2 (IntAct) [PMID 26638075].
TCTE1 interacts with WAPL (IntAct) [PMID 26638075]; WDCP (IntAct) [PMID 26638075]; ZBTB21 (IntAct) [PMID 26638075]; ZC3H14 (IntAct) [PMID 26638075]; ZNF318 (IntAct) [PMID 26638075].
TCTE1 is in a complex with CCDC65 (IntAct) [PMID 14681455, 37258679]; DRC1 (IntAct) [PMID 14681455, 37258679]; DRC3 (IntAct) [PMID 14681455, 37258679]; DRC7 (IntAct) [PMID 14681455, 37258679]; EFCAB2 (IntAct) [PMID 14681455, 37258679]; FBXL13 (IntAct) [PMID 14681455, 37258679]; GAS8 (IntAct) [PMID 14681455, 37258679]; IQCA1 (IntAct) [PMID 14681455, 37258679]; IQCD (IntAct) [PMID 14681455, 37258679]; IQCG (IntAct) [PMID 14681455, 37258679].